# WAY-381644

Organism: Homo sapiens
Source: Probes & Drugs

Targets (4):
- LMNA (lamin A/C): biochemical pActivity 4.5
- ALOX12 (arachidonate 12-lipoxygenase, 12S type): biochemical pActivity 4.8
- ALDH1A1 (aldehyde dehydrogenase 1 family member A1): biochemical pActivity 4.9
- RORC (RAR related orphan receptor C): biochemical pActivity 5.28
